GO term: constitutive heterochromatin formation
Species: Drosophila melanogaster
Database: Gene Ontology annotations
Description: The compaction of chromatin into heterochromatin, a conformation that is refractory to transcription and in that involves the methylation of histone H3K9. Constitutive heterochromatin cannot be converted back to euchromatin, the transcriptionally-active conformation.
Identifier: GO:0140719
Synonyms: constitutive heterochromatin assembly
Parent terms: is a heterochromatin formation
Child terms with annotated genes: DNA methylation-dependent constitutive heterochromatin formation (3); pericentric heterochromatin formation (5); subtelomeric heterochromatin formation (7); transposable element silencing by heterochromatin formation (32)
Aspect: biological process
Evidence codes: IEA electronic annotation; IMP mutant phenotype

Genes annotated directly (2):
- Hmt4-20 (Histone methyltransferase 4-20): involved in, IMP PMID:18296440
- XNP (XNP): involved in, IEA

Further genes annotated to more specific terms (41):
lncRNA:flam Ulp1 HDAC1 NSD CoRest Mt2 Nxt1 gpp Sirt1 MEP-1 mael mute Pcf11 sov Su(var)205 MBD-like Panx ctp arx egg HP1c Sumo lwr Lhr Hat1
Su(var)3-9 Set2 nxf2 Setx Su(var)2-10 piwi wge Su(var)3-3 wde Su(z)12 Hmr Mi-2 tefu AGO2 chm ash1
